microRNA set: mir-1469
Organism: Homo sapiens
Source: miEAA, miRBase Family precursor

microRNAs (1):
- hsa-mir-1469
